ARNT (aryl hydrocarbon receptor nuclear translocator)
Homo sapiens, DoRothEA

Confidence scale: A (highest, curated) to E (lowest, predicted from motifs or co-expression)

Confidence C, positive mode of regulation (63):
- AFF1 (ALF transcription elongation factor 1)
- ALDOA (aldolase, fructose-bisphosphate A)
- ANGPT1 (angiopoietin 1)
- ANK3 (ankyrin 3)
- ARID1B (AT-rich interaction domain 1B)
- ARID5B (AT-rich interaction domain 5B)
- ASAP1 (ArfGAP with SH3 domain, ankyrin repeat and PH domain 1)
- BHLHE40 (basic helix-loop-helix family member e40)
- CDH4 (cadherin 4)
- CTNNA2 (catenin alpha 2)
- CYP1B1 (cytochrome P450 family 1 subfamily B member 1)
- DAAM1 (dishevelled associated activator of morphogenesis 1)
- DOCK1 (dedicator of cytokinesis 1)
- DOCK4 (dedicator of cytokinesis 4)
- DST (dystonin)
- DYNC2H1 (dynein cytoplasmic 2 heavy chain 1)
- EIF3H (eukaryotic translation initiation factor 3 subunit H)
- ENO1 (enolase 1)
- EPO (erythropoietin)
- ERC1 (ELKS/RAB6-interacting/CAST family member 1)
- ESR1 (estrogen receptor 1)
- EXOC6B (exocyst complex component 6B)
- FNDC3B (fibronectin type III domain containing 3B)
- GLI3 (GLI family zinc finger 3)
- IQSEC1 (IQ motif and Sec7 domain ArfGEF 1)
- LDHA (lactate dehydrogenase A)
- LPP (LIM domain containing preferred translocation partner in lipoma)
- MACROD2 (mono-ADP ribosylhydrolase 2)
- MED13L (mediator complex subunit 13L)
- MID1 (midline 1)
- NBEA (neurobeachin)
- NFASC (neurofascin)
- NFIA (nuclear factor I A)
- NLGN1 (neuroligin 1)
- PIP4K2A (phosphatidylinositol-5-phosphate 4-kinase type 2 alpha)
- PTK2 (protein tyrosine kinase 2)
- PTPRD (protein tyrosine phosphatase receptor type D)
- PTPRR (protein tyrosine phosphatase receptor type R)
- QTMAN (queuosine-tRNA mannosyltransferase)
- RBMS1 (RNA binding motif single stranded interacting protein 1)
- RBMS3 (RNA binding motif single stranded interacting protein 3)
- RBPJ (recombination signal binding protein for immunoglobulin kappa J region)
- RREB1 (ras responsive element binding protein 1)
- SLC22A23 (solute carrier family 22 member 23)
- SORL1 (sortilin related receptor 1)
- SOX5 (SRY-box transcription factor 5)
- SPAG9 (sperm associated antigen 9)
- SPOCK1 (SPARC (osteonectin), cwcv and kazal like domains proteoglycan 1)
- TBC1D5 (TBC1 domain family member 5)
- TCF12 (transcription factor 12)
- TCF4 (transcription factor 4)
- TENM2 (teneurin transmembrane protein 2)
- TFRC (transferrin receptor)
- THSD7A (thrombospondin type 1 domain containing 7A)
- TRIO (trio Rho guanine nucleotide exchange factor)
- TTLL5 (tubulin tyrosine ligase like 5)
- UGT1A6 (UDP glucuronosyltransferase family 1 member A6)
- UVRAG (UV radiation resistance associated)
- VEGFA (vascular endothelial growth factor A)
- VGLL4 (vestigial like family member 4)
- VPS13B (vacuolar protein sorting 13 homolog B)
- VPS13D (vacuolar protein sorting 13 homolog D)
- WSCD1 (WSC domain sialate O sulfotransferase 1)
